Pathway: Deadenylation of mRNA
Species: Rattus norvegicus
Database: Reactome, Enrichment Map gene sets
Identifier: R-RNO-429947.1
Note: members projected from human orthologs

Genes (9):
Eif4a1, Eif4a2, Eif4a3, Eif4e, Eif4g1, Pabpc1, Paip1, Pan2, Pan3
